regulation of nuclear-transcribed mRNA catabolic process, nonsense-mediated decay
Mus musculus, Gene Ontology annotations

Any process that modulates the frequency, rate or extent of nuclear-transcribed mRNA catabolic process, nonsense-mediated decay.

Identifier: GO:2000622
Synonyms: regulation of mRNA breakdown, nonsense-mediated decay; regulation of mRNA catabolic process, nonsense-mediated; regulation of mRNA catabolism, nonsense-mediated; regulation of mRNA degradation, nonsense-mediated decay; regulation of nonsense-mediated mRNA decay; regulation of nuclear mRNA catabolic process, nonsense-mediated decay
Parent terms: is a regulation of mRNA catabolic process
Regulates: regulates nuclear-transcribed mRNA catabolic process, nonsense-mediated decay
Child terms with annotated genes: negative regulation of nuclear-transcribed mRNA catabolic process, nonsense-mediated decay (9)
Aspect: biological process
Evidence codes: IEA electronic annotation; ISO sequence orthology; ISS sequence or structural similarity

Genes annotated directly (7):
- Casc3 (exon junction complex subunit): involved in, IEA; ISS; ISO
- Eif4a3 (eukaryotic translation initiation factor 4A3): involved in, ISS; ISO
- Eif4a3l1 (eukaryotic translation initiation factor 4A3 like 1): involved in, ISO
- Eif4a3l2 (eukaryotic translation initiation factor 4A3 like 2): involved in, ISO
- Magoh (mago homolog, exon junction complex core component): involved in, IEA; ISO
- Magohb (mago homolog B, exon junction complex core component): involved in, ISS
- Rbm8a (RNA binding motif protein 8a): involved in, ISS; ISO

Complexes and other annotated entities (1):
- Exon junction core complex, Magohb variant: involved in, ISS

Further genes annotated to more specific terms (9):
Apobec1, Secisbp2, A1cf, Syncrip, Hnrnpab, Dhx34, Nbas, Upf3a, Pabpc1
